Organism: Homo sapiens
Source: Probes & Drugs

Targets (7):
- MMP1 (matrix metallopeptidase 1): inhibitor; biochemical pActivity 8.15
- FCER2 (Fc epsilon receptor II): biochemical pActivity 6.0
- MMP3 (matrix metallopeptidase 3): biochemical pActivity 7.1
- MMP9 (matrix metallopeptidase 9): biochemical pActivity 9.14
- MMP2 (matrix metallopeptidase 2): biochemical pActivity 8.78
- MMP7 (matrix metallopeptidase 7): biochemical pActivity 8.08
- MMP8 (matrix metallopeptidase 8): inhibitor; biochemical pActivity 8.7

Compound: PD004432
